Compound: PIPERACETAZINE
Species: Homo sapiens
Database: DSigDB
Evidence: approved drug, PubChem bioassay activity

Targets (9):
- CYP1A2 (cytochrome P450 family 1 subfamily A member 2)
- CYP2D6 (cytochrome P450 family 2 subfamily D member 6 (gene/pseudogene)): Potency 0.1995 uM
- DRD1 (dopamine receptor D1)
- DRD2 (dopamine receptor D2)
- GFER (growth factor, augmenter of liver regeneration)
- MAPT (microtubule associated protein tau)
- MCL1 (MCL1 apoptosis regulator, BCL2 family member)
- SLC5A7 (solute carrier family 5 member 7)
- TDP1 (tyrosyl-DNA phosphodiesterase 1): Potency 11.3743 uM
